Gene list: PMC10006212-mmc2.xlsx-DEG-up-Gene ID
Species: Homo sapiens
Database: Enrichr library Rummagene signatures
Study: PMC10006212
Set type: gene sets mined from supplementary tables of open-access papers
Resource: https://rummagene.com/

Labelled up (234):
AARS1, ADM2, AGMAT, AKNA, ALDH1L2, ALPK2, APOL1, APOL2, APOL6, ARHGAP9, ARL14, ASNS, ATF3, ATF4, AXL, BATF2, BCAT1, BEST1, BHLHA15, BST2, BTBD7, BTC, CALCA, CALR, CBS,
CCDC163, CCNA1, CD36, CDK2AP2, CDRT4, CEBPB, CEBPD, CEBPG, CGA, CHAC1, CLDN7, CMPK2, CNN1, CNTNAP3, CNTNAP3B, CNTNAP3C, COXFA4L2, CREB3L2, CRELD1, CRELD2, CSGALNACT1, CTH, CXCL10, CXCL11, DDIT3,
DDIT4, DDX60, DENND2D, DHX58, DMRT1, DNAAF6, DNAAF8, DNAH17, DNAJB11, DNAJB9, DNAJC3, DTX3L, EDEM1, EEF2K, EPSTI1, ERO1B, ESRP1, FAM167A, FBLL1, FGF19, FGF21, FICD, FRG1, FUT1, GARS1,
GBP1, GBP2, GBP3, GDF15, GLRA3, GMPPB, GNAT3, GPCPD1, GPR158, GPT2, GSDMD, H2AC25, HELZ2, HERPUD1, HHIP, HSF1, HSP90B1, HSP90B2P, HSPA5, IFI35, IFI44, IFI44L, IFIH1, IFIT1, IFIT1B,
IFIT2, IFIT3, IFITM1, IFITM2, IFITM3, IFNB1, IFNL1, IFNL2, IFNL3, IFRD1, IL18, IL21R, INHBA, INHBE, IRF7, ISG15, ITGAX, JDP2, KCNH7, KCTD11, KIF6, KLF2, KLHDC7B, KRT17, LAMP3,
LGR6, LYPD3, MANF, MEI1, MMP10, MMP13, MSRA, MSTO1, MTHFD2, MTLN, MX1, MX2, MYBPHL, MYLK3, MYOM2, NDUFA3, NKD2, NOP9, NUPR1, NUTM1, OAS1, OAS2, OAS3, OASL, PARP10,
PARP12, PARP9, PCK1, PDE6B, PDIA4, PFN4, PHF1, PHYHIPL, PLCD1, PLEKHG4, PLEKHN1, PLSCR1, PPP1R15A, PPP2R3B, PRKN, PRPH2, PRSS1, PRSS16, PRSS2, PRSS3, PRSS3P2, PSAT1, PTPRH, PYCR1, RAB39B,
RAET1E, RAET1G, RAET1L, RBKS, REC8, RIGI, RSAD2, S100A16, SAMD9L, SCN7A, SDF2L1, SEC24D, SEL1L, SELENOK, SH3TC1, SLC1A4, SLC35B1, SLC39A14, SLC3A2, SLC43A1, SLC6A9, SLC7A1, SLC7A11, SLC7A5, SP110,
STAT1, STC2, STMN4, SYTL1, SYVN1, TAC1, TCF19, TCIM, TLR6, TMC1, TMEM140, TMEM156, TMEM88, TNFRSF9, TRANK1, TRIB3, TRIM55, TUBE1, TUBGCP5, TXNDC5, UBE2L6, ULBP1, ULBP2, ULBP3, VAV1,
WARS1, WDR25, WFDC3, WIPI1, XAF1, XBP1, XYLT1, ZMAT1, ZMAT4
